abnormal neuron number
Mus musculus (genes given as human orthologs), Harmonizome dataset MPO Gene-Phenotype Associations

anomaly in the number of the cells of the nervous system that receive, conduct, and transmit impulses (Mammalian Phenotype Ontology, MP_0008946)

Link: http://www.informatics.jax.org/searches/Phat.cgi?id=MP:0008946
Set type: phenotype
Association: gene-phenotype associations from phenotyping studies of knockout mice
Measurement: association by various assays depending on phenotype

Genes (297):
ACAN, ADCYAP1, ADRB2, AFG3L2, AGTPBP1, AIPL1, ALG10, ALS2, ANK3, ARCN1, ARSG, ATF2, ATOH1, ATOH7, ATP2B2, ATP8A2, ATXN1, ATXN7, B4GALT2, BARHL2, BAX, BCAR3, BCL2, BDNF, BHLHE22,
C1QTNF5, CACNA2D2, CADPS2, CAMK4, CCDC88A, CDH23, CDKN1A, CDKN1B, CDKN2D, CERS1, CHAT, CHD7, CHM, CHRNA1, CHRNA4, CHRNG, CLCF1, CLCN3, CLDN9, CLN3, CLP1, CLRN1, CNGA3, CNGB1, CNGB3,
CNTF, CNTFR, COL11A1, COMMD3-BMI1, CP, CPAP, CRB1, CRLF1, CRYBB2, CSF1, CTNNA2, CUX2, CYS1, DLL1, DMRTA2, DRD2, DSCAM, DSCAML1, DYNC1H1, E2F1, EBF2, EGFR, EGR3, EIF4H, EMX2,
EN1, EPG5, ERBB3, ESR2, ETV4, EYA1, FASLG, FERD3L, FEV, FEZF2, FGF2, FGF20, FGFR1, FGFR3, FMR1, FOS, FOXG1, FOXN4, FYN, FZD4, GAL, GBX1, GDF11, GDF15, GDNF,
GDPD5, GFI1, GFRA1, GIGYF2, GIT1, GLRA1, GPHN, GRID2, GSDME, GUCA1A, GUCY1A1, GUCY2D, HERC1, HES1, HES5, HEYL, HHAT, HIPK2, HMX2, HMX3, HOXA2, HOXB1, HOXC10, HR, IFT122,
IGF1, IGF1R, INSM1, IREB2, ISLR2, JAG1, JAG2, KAT6B, KCNJ6, KCNQ1, KIDINS220, KIF1B, KIF5C, KISS1R, KIT, KL, KLK6, LAMA2, LAMB2, LEPR, LHX6, LIF, LIFR, LLGL1, LMX1A,
LMX1B, LOC102723475, LRP8, LYST, MAGOH, MAPT, MBD4, MECP2, MERTK, MIR96, MITF, MSX1, MYO15A, MYO3A, MYO6, MYO7A, NAGLU, NCOA6, NDP, NEFM, NEUROD1, NEUROG2, NGFR, NKX2-2, NKX2-8,
NKX6-1, NMNAT2, NOG, NOTCH1, NPC1, NPC2, NR2F1, NR4A2, NR4A3, NRG1, NRL, NTF3, NTF4, NTRK1, NTRK2, NTRK3, NXNL1, NXNL2, OAT, OLIG2, OPA1, OPA3, OTX2, PANX1, PAX2,
PDCD1, PDE6A, PDE6B, PDE6C, PDE6G, PFDN5, PHOX2A, PHYH, PI4K2A, PITX3, POMGNT1, POU1F1, POU4F2, POU4F3, PRKAB1, PRKN, PRNP, PRPH2, PRX, PSAP, PSEN1, PTF1A, PTK7, PTPN6, PURA,
PXDN, RD3, RELN, RET, RHO, RLBP1, RND3, RORA, RORB, RP1, RP1L1, RPGR, RPL24, RPL27A, RS1, SCN8A, SCYL1, SEMA4A, SERPINF1, SHH, SIX1, SLC12A2, SLC12A7, SLC17A8, SLC18A2,
SLC18A3, SLC1A1, SLC1A3, SLC26A4, SLC26A5, SLC4A7, SLC6A3, SMN1, SMOC1, SNCA, SNCG, SOD1, SOX10, SOX2, SPP1, SPRY2, SQSTM1, SRRM4, STAM, STRA6, SUMF1, TGFB2, THRB, TMPRSS3, TNIK,
TP73, TRIB2, TRIM2, TRPC3, TSHR, TUB, TUBA1A, TULP1, TYR, UNC5A, USH1G, USH2A, VANGL2, VEGFA, VIM, VLDLR, WHRN, ZBTB18, ZDHHC13, ZDHHC17, ZIC2, ZNF423
